# GO0004879 ligand activated sequence specific dna binding rna polymerase ii transcription factor activity

Organism: Rattus norvegicus
Source: miEAA, miRWalk GO mature

microRNAs (3):
rno-miR-27b-3p, rno-miR-27a-3p, rno-miR-290
